# TG(16:1(9Z)/22:1(13Z)/22:5(4Z,7Z,10Z,13Z,16Z))

Organism: Homo sapiens
Source: Harmonizome dataset HMDB Metabolites of Enzymes
Set type: metabolite
Association: protein-metabolite associations by manual literature curation
Measurement: association by literature curation

Genes (34):
APOA1, APOA4, APOA5, APOB, APOC3, APOE, CD36, CEL, CES1, CETP, CPT1A, CPT1B, CPT2, DGAT1, DGAT2, LIPA, LIPC, LIPE, LIPF, LIPG, LPL, MGLL, MOGAT1, MOGAT2, MOGAT3,
MTTP, P4HB, PLB1, PNLIP, PNLIPRP1, PNLIPRP2, PNPLA3, PNPLA4, SLC27A1

Link: http://www.hmdb.ca/metabolites/HMDB48713
